Organism: Danio rerio
Source: Alliance of Genome Resources curated wild-type expression
Aspect: zebrafish anatomy

Genes expressed here (10):
- mid1ip1b (MID1 interacting protein 1b): (Larval:Day 4, RNA in situ) PMID:20549738
- ppp1r14aa (protein phosphatase 1, regulatory (inhibitor) subunit 14Aa): (Larval:Day 4, RNA in situ) PMID:20549738
- zwi (zwilling): (Larval:Day 4, RNA in situ) PMID:19126863
- mbpa (myelin basic protein a): (Larval:Days 21-29, RNA in situ) PMID:20692250; (Larval:Days 14-20, RNA in situ) PMID:20692250; 3 more
- marcksb (myristoylated alanine-rich protein kinase C substrate b): (Pharyngula:Prim-5, RNA in situ) PMID:23537994
- ncam1b (neural cell adhesion molecule 1b): (Pharyngula:Prim-25, immunohistochemistry) PMID:21890892
- plcl1 (phospholipase C like 1): (Larval:Day 4, RNA in situ) PMID:20549738
- cldnk (claudin k): (Larval:Day 4, RNA in situ) PMID:20549738
- ncam1a (neural cell adhesion molecule 1a): (Pharyngula:Prim-25, immunohistochemistry) PMID:21890892
- egr2b (early growth response 2b): (Larval:Protruding-mouth, RNA in situ) PMID:38235293

Further genes annotated to more specific terms (11):
adgrg6, cd59a, cntnap1, cyp19a1b, gpr132b, mir219.1, nfasca, pou3f1, septin8a, septin8b, sox10

Structure: lateral line nerve
Cranial nerves that carry afferent and efferent fibers for the lateral line system.
Identifier: ZFA:0001479
Synonyms: lateral line nerves
Parent terms: is a nerve; part of lateral line system
Child terms with annotated genes: posterior lateral line nerve (10); anterior lateral line nerve (7)
